Diabetic Ketoacidosis
Homo sapiens, DisGeNET, all sources

UMLS: C0011880
Class: Disease or Syndrome

Score 0.3 or more (1):
INS

Score 0.1 to 0.3 (4):
- CLCNKB (chloride voltage-gated channel Kb)
- INSR (insulin receptor)
- SLC5A2 (solute carrier family 5 member 2)
- SLC12A3 (solute carrier family 12 member 3)

Score below 0.1, mostly text-mined (58):
KCNJ11, ALB, ENO2, MMP9, ABCC8, GFAP, GLP1R, LEP, MAP6, MMP2, S100B, SLC30A10, SLC30A8, ADM, AGER, AQP2, BCHE, CDKN2A, CTLA4, AKR1C2, DPP4, DSPP, F5, FABP3, GAD2,
GCG, GFER, GH1, GJA1, GCLC, HLA-DRB1, HNF4A, HSPA5, MAFD2, MMP8, PDCD1, PTPRN, SGSH, HNF1A, TIMP4, TNNI3, UGCG, WFS1, ZFP36, SPAG9, TRAM1, SH3BP4, DIANPH, G0S2, TMED7,
RNLS, SLC26A6, PANK2, TWIST2, RBM45, BTBD8, TICAM2, TMED7-TICAM2
